# regulation of retinal ganglion cell axon guidance

Organism: Bos taurus
Source: Gene Ontology annotations
Aspect: biological process
Evidence codes: IEA electronic annotation

Any process that modulates the frequency, rate, or extent of retinal ganglion cell axon guidance, the process in which the migration of an axon growth cone of a retinal ganglion cell (RGC) is directed to its target in the brain in response to a combination of attractive and repulsive cues.

Genes annotated directly (1):
- POU4F2 (POU class 4 homeobox 2): involved in, IEA

Further genes annotated to more specific terms (1):
ATOH7

Identifier: GO:0090259
Parent terms: is a regulation of axon guidance
Regulates: regulates retinal ganglion cell axon guidance
Child terms with annotated genes: positive regulation of retinal ganglion cell axon guidance (1)
